GO term: regulation of skeletal muscle fiber differentiation
Species: Rattus norvegicus
Database: Gene Ontology annotations
Description: Any process that modulates the frequency, rate or extent of skeletal muscle fiber differentiation.
Identifier: GO:1902809
Parent terms: is a regulation of myotube differentiation; is a regulation of skeletal muscle cell differentiation
Regulates: regulates skeletal muscle fiber differentiation
Child terms with annotated genes: positive regulation of skeletal muscle fiber differentiation (3); regulation of tongue muscle cell differentiation (2)
Aspect: biological process
Evidence codes: ISO sequence orthology

Genes annotated directly (1):
- Nln (neurolysin): acts upstream of or within, ISO

Further genes annotated to more specific terms (3):
Cyp26b1, Rbm24, Tbx1
